Set: BHLHE40
Species: Homo sapiens
Database: Harmonizome dataset Pathway Commons Protein-Protein Interactions
Description: basic helix-loop-helix family, member e40. This gene encodes a basic helix-loop-helix protein expressed in various tissues. The encoded protein can interact with ARNTL or compete for E-box binding sites in the promoter of PER1 and repress CLOCK/ARNTL's transactivation of PER1. This gene is believed to be involved in the control of circadian rhythm and cell differentiation. [provided by RefSeq, Feb 2014] (NCBI Entrez Gene Database, 8553)
Link: http://www.ncbi.nlm.nih.gov/gene/8553
Set type: interacting protein
Association: protein-protein associations from low-throughput or high-throughput protein-protein interaction data
Measurement: association by data aggregation

Genes (46):
- FBXL15 (F-box and leucine rich repeat protein 15)
- PPP2R5D (protein phosphatase 2 regulatory subunit B'delta)
- NUMBL (NUMB like endocytic adaptor protein)
- PPP2R1B (protein phosphatase 2 scaffold subunit Abeta)
- FBLN1 (fibulin 1)
- PPP2R5E (protein phosphatase 2 regulatory subunit B'epsilon)
- ZHX1 (zinc fingers and homeoboxes 1)
- RBFOX1 (RNA binding fox-1 homolog 1)
- RORC (RAR related orphan receptor C)
- UBE2I (ubiquitin conjugating enzyme E2 I)
- ENO1 (enolase 1)
- HIVEP1 (HIVEP zinc finger 1)
- STAT3 (signal transducer and activator of transcription 3)
- MYOD1 (myogenic differentiation 1)
- SUMO1 (small ubiquitin like modifier 1)
- BMAL1 (basic helix-loop-helix ARNT like 1)
- CALML3 (calmodulin like 3)
- NR1D2 (nuclear receptor subfamily 1 group D member 2)
- PPP1CB (protein phosphatase 1 catalytic subunit beta)
- ELAVL1 (ELAV like RNA binding protein 1)
- TOLLIP (toll interacting protein)
- SIN3A (SIN3 transcription regulator family member A)
- EZH2 (enhancer of zeste 2 polycomb repressive complex 2 subunit)
- PPP2R1A (protein phosphatase 2 scaffold subunit Aalpha)
- RXRA (retinoid X receptor alpha)
- UBC (ubiquitin C)
- NFIL3 (nuclear factor, interleukin 3 regulated)
- CSNK2A1 (casein kinase 2 alpha 1)
- NONO (non-POU domain containing octamer binding)
- VIM (vimentin)
- PPP1CA (protein phosphatase 1 catalytic subunit alpha)
- CHD3 (chromodomain helicase DNA binding protein 3)
- CSNK2B (casein kinase 2 beta)
- HDAC1 (histone deacetylase 1)
- RORB (RAR related orphan receptor B)
- MDM2 (MDM2 proto-oncogene)
- NPAS2 (neuronal PAS domain protein 2)
- CSNK2A2 (casein kinase 2 alpha 2)
- SUMO2 (small ubiquitin like modifier 2)
- PPP1CC (protein phosphatase 1 catalytic subunit gamma)
- SETDB1 (SET domain bifurcated histone lysine methyltransferase 1)
- APH1A (aph-1A gamma-secretase subunit)
- PPP2CA (protein phosphatase 2 catalytic subunit alpha)
- TP53 (tumor protein p53)
- BHLHE41 (basic helix-loop-helix family member e41)
- BRD7 (bromodomain containing 7)
